# Sodium measurement

Organism: Homo sapiens
Source: DisGeNET, curated associations
Class: Laboratory Procedure

Associated genes (11):
- AK2 (adenylate kinase 2): score 0.30; GENOMICS_ENGLAND; 0 papers
- DVL1 (dishevelled segment polarity protein 1): score 0.30; GENOMICS_ENGLAND; 0 papers
- KCNE1 (potassium voltage-gated channel subfamily E regulatory subunit 1): score 0.30; GENOMICS_ENGLAND; 0 papers
- TRAPPC2 (trafficking protein particle complex subunit 2): score 0.30; GENOMICS_ENGLAND; 0 papers
- UGT1A1 (UDP glucuronosyltransferase family 1 member A1): score 0.30; GENOMICS_ENGLAND; 0 papers
- IFT80 (intraflagellar transport 80): score 0.30; GENOMICS_ENGLAND; 0 papers
- PRDM12 (PR/SET domain 12): score 0.30; GENOMICS_ENGLAND; 0 papers
- MFRP (membrane frizzled-related protein): score 0.30; GENOMICS_ENGLAND; 0 papers
- RSPH3 (radial spoke head 3): score 0.30; GENOMICS_ENGLAND; 0 papers
- JAGN1 (jagunal vesicle mediated transporter 1): score 0.30; GENOMICS_ENGLAND; 0 papers
- MFSD2A (MFSD2 lysolipid transporter A, lysophospholipid): score 0.30; GENOMICS_ENGLAND; 0 papers

UMLS: C0337443
